# TG(24:0/18:0/20:3n6)

Organism: Homo sapiens
Source: Harmonizome dataset HMDB Metabolites of Enzymes
Set type: metabolite
Association: protein-metabolite associations by manual literature curation
Measurement: association by literature curation

Genes (34):
- APOA1 (apolipoprotein A1)
- APOA4 (apolipoprotein A4)
- APOA5 (apolipoprotein A5)
- APOB (apolipoprotein B)
- APOC3 (apolipoprotein C3)
- APOE (apolipoprotein E)
- CD36 (CD36 molecule (CD36 blood group))
- CEL (carboxyl ester lipase)
- CES1 (carboxylesterase 1)
- CETP (cholesteryl ester transfer protein)
- CPT1A (carnitine palmitoyltransferase 1A)
- CPT1B (carnitine palmitoyltransferase 1B)
- CPT2 (carnitine palmitoyltransferase 2)
- DGAT1 (diacylglycerol O-acyltransferase 1)
- DGAT2 (diacylglycerol O-acyltransferase 2)
- LIPA (lipase A, lysosomal acid type)
- LIPC (lipase C, hepatic type)
- LIPE (lipase E, hormone sensitive type)
- LIPF (lipase F, gastric type)
- LIPG (lipase G, endothelial type)
- LPL (lipoprotein lipase)
- MGLL (monoglyceride lipase)
- MOGAT1 (monoacylglycerol O-acyltransferase 1)
- MOGAT2 (monoacylglycerol O-acyltransferase 2)
- MOGAT3 (monoacylglycerol O-acyltransferase 3)
- MTTP (microsomal triglyceride transfer protein)
- P4HB (prolyl 4-hydroxylase subunit beta)
- PLB1 (phospholipase B1)
- PNLIP (pancreatic lipase)
- PNLIPRP1 (pancreatic lipase related protein 1)
- PNLIPRP2 (pancreatic lipase related protein 2 (gene/pseudogene))
- PNPLA3 (patatin like domain 3, 1-acylglycerol-3-phosphate O-acyltransferase)
- PNPLA4 (patatin like domain 4, phospholipase and triacylglycerol lipase)
- SLC27A1 (solute carrier family 27 member 1)

Link: http://www.hmdb.ca/metabolites/HMDB47089
